Phenotype: Elevated circulating iron concentration
Species: Homo sapiens
Database: Human Phenotype Ontology gene annotations
Description: The concentration of iron cation in the blood circulation is above the upper limit of normal.
Identifier: HP:0003452
Synonyms: Elevated iron cation concentration; Elevated iron cation level; Elevated iron cation level in blood; Increased circulating iron concentration; Increased iron cation concentration; Increased iron cation level
Parent terms: is a Abnormal circulating iron concentration

Genes with this phenotype in their diseases (14):
- BCS1L (BCS1 ubiquinol-cytochrome c reductase complex chaperone): GRACILE syndrome (OMIM:603358)
- BMP2 (bone morphogenetic protein 2): hemochromatosis type 1 (OMIM:235200)
- FTH1 (ferritin heavy chain 1): hemochromatosis type 5 (OMIM:615517, 1/1)
- HAMP (hepcidin antimicrobial peptide): hemochromatosis type 2B (OMIM:613313)
- HFE (homeostatic iron regulator): hemochromatosis type 1 (OMIM:235200)
- HJV (hemojuvelin BMP co-receptor): hemochromatosis type 2A (OMIM:602390, 7/7)
- KIF23 (kinesin family member 23): Congenital dyserythropoietic anemia type III (ORPHA:98870, frequent)
- PIGA (phosphatidylinositol glycan anchor biosynthesis class A): NEURODEVELOPMENTAL DISORDER WITH EPILEPSY AND HEMOCHROMATOSIS (OMIM:301072, 4/4)
- PKLR (pyruvate kinase L/R): Hemolytic anemia due to red cell pyruvate kinase deficiency (ORPHA:766, frequent)
- RACGAP1 (Rac GTPase activating protein 1): Congenital dyserythropoietic anemia type III (ORPHA:98870, frequent)
- SKIC3 (SKI3 subunit of superkiller complex): trichohepatoenteric syndrome 1 (OMIM:222470)
- SLC11A2 (solute carrier family 11 member 2): microcytic anemia with liver iron overload (OMIM:206100, 1/1)
- STEAP3 (STEAP3 metalloreductase): Severe congenital hypochromic anemia with ringed sideroblasts (ORPHA:300298, frequent)
- TFR2 (transferrin receptor 2): TFR2-related hemochromatosis (ORPHA:225123, frequent); hemochromatosis type 3 (OMIM:604250)
